# calcium channel activity

Organism: Sus scrofa
Source: Gene Ontology annotations
Aspect: molecular function
Evidence codes: IBA biological aspect of ancestor; IEA electronic annotation; IMP mutant phenotype; ISS sequence or structural similarity

Enables the energy-independent facilitated diffusion of a calcium ion through a transmembrane aqueous pore or channel.

Genes annotated directly (7):
- GRIN1 (glutamate ionotropic receptor NMDA type subunit 1): contributes to, IEA
- GRIN3B (glutamate ionotropic receptor NMDA type subunit 3B): contributes to, IEA
- PKD1 (polycystin 1, transient receptor potential channel interacting): contributes to, IEA | enables, IEA
- RYR1 (ryanodine receptor 1): enables, IEA; ISS
- TMCO1 (transmembrane and coiled-coil domains 1): enables, IEA; ISS; IBA
- TRPV4 (transient receptor potential cation channel subfamily V member 4): enables, IMP (occurs in chondrocyte) PMID:19790068
- TRPV5 (transient receptor potential cation channel subfamily V member 5): enables, IEA; IBA

Genes annotated directly: enables, IBA (14):
GHITM, SLC24A4, SLC24A2, TRPM6, TMBIM6, TMBIM4, PKD2L2, SLC24A3, SLC24A1, I3LSU6, TMBIM1, GRINA, FAIM2, SLC24A5

Genes annotated directly: enables, IEA (28):
GRIN3A, TRPC3, ITPR1, TRPC7, GRIN2A, PANX1, TRPC5, F1STT1, TMC1, TMC2, TRPA1, ITPR3, CATSPER1, PANX3, PSEN1, SEC61A1, ITPR2, RYR2, TRPC6, TRPC4, F1SUY7, TRPM8, RYR3, TRPC1, TPCN2,
TRPM4, TMEM37, ORAI1

Genes annotated directly: enables, IBA; IEA (7):
- TRPV3 (transient receptor potential cation channel subfamily V member 3)
- MCU (mitochondrial calcium uniporter)
- TRPV1 (transient receptor potential cation channel subfamily V member 1)
- TRPM3 (transient receptor potential cation channel subfamily M member 3)
- PKD2L1 (polycystin 2 like 1, transient receptor potential cation channel)
- TRPM1 (transient receptor potential cation channel subfamily M member 1)
- TRPM7 (transient receptor potential cation channel subfamily M member 7)

Further genes annotated to more specific terms (47):
CALHM1, CACNA2D4, CACNB4, CACNA1C, CATSPER2, P2RX4, CACNA1F, CACNB2, CACHD1, ORAI2, CACNA1I, TSPOAP1, A0A8W4FKB8, CACNG3, GRIK3, TRPM2, CACNA2D3, CACNA2D1, CACNG2, CACNB1, OPRM1, TPCN1, CACNG7, DDX23, CACNA1D,
GRIK2, CACNA2D2, CACNG1, CACNG8, CACNA1G, CACNB3, ORAI3, CACNA1S, STIM2, CACNA1H, GRIN2B, BNIP1, CACNG5, MCOLN3, CACNA1A, CACNG4, CATSPER3, CACNA1E, CACNA1B, MCOLN1, MCOLN2, GRIN2D

Identifier: GO:0005262
Parent terms: is a monoatomic cation channel activity; is a calcium ion transmembrane transporter activity
Child terms with annotated genes: voltage-gated calcium channel activity (38); store-operated calcium channel activity (11); ligand-gated calcium channel activity (22)
